microRNA set: negative regulation of planar cell polarity pathway involved in outflow tract morphogenesis (GO:2000164)
Species: Mus musculus
Database: miEAA, GO Annotations indirect mature

microRNAs (3):
- mmu-miR-30e-5p
- mmu-miR-183-5p
- mmu-miR-19a-3p
